Organism: Homo sapiens
Source: Probes & Drugs

Targets (36):
- CACNA1A (calcium voltage-gated channel subunit alpha1 A): agonist
- CACNA1B (calcium voltage-gated channel subunit alpha1 B): agonist
- CACNA1C (calcium voltage-gated channel subunit alpha1 C): agonist
- CACNA1D (calcium voltage-gated channel subunit alpha1 D): agonist
- CACNA1E (calcium voltage-gated channel subunit alpha1 E): agonist
- CACNA1F (calcium voltage-gated channel subunit alpha1 F): agonist
- CACNA1G (calcium voltage-gated channel subunit alpha1 G): agonist
- CACNA1H (calcium voltage-gated channel subunit alpha1 H): agonist
- CACNA1I (calcium voltage-gated channel subunit alpha1 I): agonist
- CACNA1S (calcium voltage-gated channel subunit alpha1 S): agonist
- CACNA2D1 (calcium voltage-gated channel auxiliary subunit alpha2delta 1): agonist
- CACNA2D2 (calcium voltage-gated channel auxiliary subunit alpha2delta 2): agonist
- CACNA2D3 (calcium voltage-gated channel auxiliary subunit alpha2delta 3): agonist
- CACNA2D4 (calcium voltage-gated channel auxiliary subunit alpha2delta 4): agonist
- CACNB1 (calcium voltage-gated channel auxiliary subunit beta 1): agonist
- CACNB2 (calcium voltage-gated channel auxiliary subunit beta 2): agonist
- CACNB3 (calcium voltage-gated channel auxiliary subunit beta 3): agonist
- CACNB4 (calcium voltage-gated channel auxiliary subunit beta 4): agonist
- CACNG1 (calcium voltage-gated channel auxiliary subunit gamma 1): agonist
- CACNG2 (calcium voltage-gated channel auxiliary subunit gamma 2): agonist
- CACNG3 (calcium voltage-gated channel auxiliary subunit gamma 3): agonist
- CACNG4 (calcium voltage-gated channel auxiliary subunit gamma 4): agonist
- CACNG5 (calcium voltage-gated channel auxiliary subunit gamma 5): agonist
- CACNG6 (calcium voltage-gated channel auxiliary subunit gamma 6): agonist
- CACNG7 (calcium voltage-gated channel auxiliary subunit gamma 7): agonist
- CACNG8 (calcium voltage-gated channel auxiliary subunit gamma 8): agonist
- SCN10A (sodium voltage-gated channel alpha subunit 10): modulator
- SCN11A (sodium voltage-gated channel alpha subunit 11): modulator
- SCN1A (sodium voltage-gated channel alpha subunit 1): modulator
- SCN2A (sodium voltage-gated channel alpha subunit 2): modulator
- SCN3A (sodium voltage-gated channel alpha subunit 3): modulator
- SCN4A (sodium voltage-gated channel alpha subunit 4): modulator
- SCN5A (sodium voltage-gated channel alpha subunit 5): modulator
- SCN7A (sodium voltage-gated channel alpha subunit 7): modulator
- SCN8A (sodium voltage-gated channel alpha subunit 8): modulator
- SCN9A (sodium voltage-gated channel alpha subunit 9): modulator

Compound: bioallethrin
